decreased urine chloride ion level
Mus musculus, Mouse Genome Informatics, Mammalian Phenotype annotations of single-gene genotypes

abnormally low amounts of chloride ion in the urine

Identifier: MP:0011460
Parent terms: is a abnormal urine chloride ion level

Genes whose perturbation gives this phenotype (10):
- Akr1b1 (aldo-keto reductase family 1 member B): Akr1b1<tm1Skc>/Akr1b1<tm1Skc> PMID:10913167
- Spp1 (secreted phosphoprotein 1): Spp1<tm1Blh>/Spp1<tm1Blh> PMID:17898038
- Stk39 (serine/threonine kinase 39): Stk39<tm1.2Slin>/Stk39<tm1.2Slin> PMID:20813865
- Adamts1 (ADAM metallopeptidase with thrombospondin type 1 motif 1): Adamts1<tm1Hku>/Adamts1<tm1Hku> PMID:10811842
- Upk2 (uroplakin 2): Upk2<tm1Tsun>/Upk2<tm1Tsun> PMID:15611339
- Tgfb1 (transforming growth factor, beta 1): Tgfb1<tm1Mki>/Tgfb1<tm1Mki> PMID:23503843
- Adcy6 (adenylate cyclase 6): Adcy6<tm1Yich>/Adcy6<tm1Yich> PMID:20466003; Adcy6<tm2Yich>/Adcy6<tm2Yich> PMID:20466003
- Slc4a11 (solute carrier family 4, sodium bicarbonate transporter-like, member 11): Slc4a11<tm1.1Jrcy>/Slc4a11<tm1.1Jrcy> PMID:23942972
- Clcn2 (chloride channel, voltage-sensitive 2): Clcn2<em1Uis>/Clcn2<+> PMID:31727896
- Slc12a3 (solute carrier family 12, member 3): Slc12a3<tm1Ges>/Slc12a3<tm1Ges> PMID:20389022
